female breast carcinoma
Homo sapiens, Alliance of Genome Resources disease annotations

A breast carcinoma that is manifested in the female breast.

Identifier: DOID:7843
Synonyms: carcinoma of female breast; mammary carcinoma of female breast
Parent terms: is a female breast cancer; is a breast carcinoma
Evidence codes: IMP mutant phenotype

Associated genes (1):
- FGFR2 (fibroblast growth factor receptor 2): implicated, IMP PMID:31255687
